T cell receptor binding
Rattus norvegicus, Gene Ontology annotations

Binding to a T cell receptor, the antigen-recognizing receptor on the surface of T cells.

Identifier: GO:0042608
Synonyms: T lymphocyte receptor binding; T-cell receptor binding; T-lymphocyte receptor binding; TCR binding
Parent terms: is a signaling receptor binding; is a protein-containing complex binding
Aspect: molecular function
Evidence codes: IDA direct assay; IEA electronic annotation; ISO sequence orthology; ISS sequence or structural similarity

Genes annotated directly (6):
- Dock2 (dedicator of cytokinesis 2): enables, IEA; ISO
- Add1 (adducin 1): enables, IDA PMID:15163540
- Fcer1g (Fc epsilon receptor Ig): enables, IDA PMID:1714902; IDA PMID:1825220
- Fyn (FYN proto-oncogene, Src family tyrosine kinase): enables, IDA PMID:1372996
- Stoml2 (stomatin like 2): enables, ISS; IEA; ISO
- Eps8l1 (EPS8 signaling adaptor L1): enables, IEA; ISO

Genes annotated directly: enables, ISO (8):
- Mr1 (major histocompatibility complex, class I-related)
- Cd1d1 (CD1d1 molecule)
- Skint2 (selection and upkeep of intraepithelial T cells 2)
- Lck (LCK proto-oncogene, Src family tyrosine kinase)
- RT1-A2 (RT1 class Ia, locus A2)
- RT1-Da (RT1 class II, locus Da)
- RT1-CE16 (RT1 class I, locus CE16)
- RT1-Db1 (RT1 class II, locus Db1)
